Epstein-Barr virus (strain GD1)
Homo sapiens, Enrichr library VirusMINT

Set type: human proteins that interact, or are predicted to interact, with a virus or viral protein
Resource: http://mint.bio.uniroma2.it/download.html

Genes (132):
- AKAP8L (A-kinase anchoring protein 8 like)
- BAG2 (BAG cochaperone 2)
- CAD (carbamoyl-phosphate synthetase 2, aspartate transcarbamylase, and dihydroorotase)
- CAPZA1 (capping actin protein of muscle Z-line subunit alpha 1)
- CDK1 (cyclin dependent kinase 1)
- CLPX (caseinolytic mitochondrial matrix peptidase chaperone subunit X)
- CLTC (clathrin heavy chain)
- CSE1L (chromosome segregation 1 like)
- CTBP1 (C-terminal binding protein 1)
- DARS1 (aspartyl-tRNA synthetase 1)
- DDX17 (DEAD-box helicase 17)
- DDX20 (DEAD-box helicase 20)
- DDX5 (DEAD-box helicase 5)
- DHX9 (DExH-box helicase 9)
- DNAJB1 (DnaJ heat shock protein family (Hsp40) member B1)
- DNAJB5 (DnaJ heat shock protein family (Hsp40) member B5)
- DNAJB6 (DnaJ heat shock protein family (Hsp40) member B6)
- EIF3B (eukaryotic translation initiation factor 3 subunit B)
- EPRS1 (glutamyl-prolyl-tRNA synthetase 1)
- FLNC (filamin C)
- GCN1 (GCN1 activator of EIF2AK4)
- GLUD1 (glutamate dehydrogenase 1)
- GRPEL1 (GrpE like 1, mitochondrial)
- H1-10 (H1.10 linker histone)
- H1-3 (H1.3 linker histone, cluster member)
- H2BC10 (H2B clustered histone 10)
- H2BC4 (H2B clustered histone 4)
- H2BC5 (H2B clustered histone 5)
- H2BC6 (H2B clustered histone 6)
- H2BC7 (H2B clustered histone 7)
- H2BC8 (H2B clustered histone 8)
- HAX1 (HCLS1 associated protein X-1)
- HNRNPA0 (heterogeneous nuclear ribonucleoprotein A0)
- HNRNPA1 (heterogeneous nuclear ribonucleoprotein A1)
- HNRNPA2B1 (heterogeneous nuclear ribonucleoprotein A2/B1)
- HNRNPAB (heterogeneous nuclear ribonucleoprotein A/B)
- HNRNPCL1 (heterogeneous nuclear ribonucleoprotein C like 1)
- HNRNPD (heterogeneous nuclear ribonucleoprotein D)
- HNRNPK (heterogeneous nuclear ribonucleoprotein K)
- HNRNPM (heterogeneous nuclear ribonucleoprotein M)
- HNRNPR (heterogeneous nuclear ribonucleoprotein R)
- HNRNPU (heterogeneous nuclear ribonucleoprotein U)
- HSPA1A (heat shock protein family A (Hsp70) member 1A)
- HSPA1B (heat shock protein family A (Hsp70) member 1B)
- HSPA5 (heat shock protein family A (Hsp70) member 5)
- HSPA8 (heat shock protein family A (Hsp70) member 8)
- HSPB1 (heat shock protein family B (small) member 1)
- HSPD1 (heat shock protein family D (Hsp60) member 1)
- IARS1 (isoleucyl-tRNA synthetase 1)
- ILF3 (interleukin enhancer binding factor 3)
- IQGAP2 (IQ motif containing GTPase activating protein 2)
- ITCH (itchy E3 ubiquitin protein ligase)
- KHDRBS1 (KH RNA binding domain containing, signal transduction associated 1)
- LDHB (lactate dehydrogenase B)
- LRPPRC (leucine rich pentatricopeptide repeat containing)
- MAGED1 (MAGE family member D1)
- MLF2 (myeloid leukemia factor 2)
- NCALD (neurocalcin delta)
- NIPSNAP1 (nipsnap homolog 1)
- NIPSNAP2 (nipsnap homolog 2)
- NONO (non-POU domain containing octamer binding)
- NUCLEOLIN (nucleolin multifunctional protein)
- NUP93 (nucleoporin 93)
- P4HA2 (prolyl 4-hydroxylase subunit alpha 2)
- PCBP2 (poly(rC) binding protein 2)
- PCCA (propionyl-CoA carboxylase subunit alpha)
- PCCB (propionyl-CoA carboxylase subunit beta)
- PRPF8 (pre-mRNA processing factor 8)
- PSMB6 (proteasome 20S subunit beta 6)
- PSMC2 (proteasome 26S subunit, ATPase 2)
- PSMD2 (proteasome 26S subunit ubiquitin receptor, non-ATPase 2)
- PTBP1 (polypyrimidine tract binding protein 1)
- PTMA (prothymosin alpha)
- QARS
- RACK1 (receptor for activated C kinase 1)
- RAD50 (RAD50 double strand break repair protein)
- RCN1 (reticulocalbin 1)
- RCN2 (reticulocalbin 2)
- RFC3 (replication factor C subunit 3)
- RPL10 (ribosomal protein L10)
- RPL12 (ribosomal protein L12)
- RPL13 (ribosomal protein L13)
- RPL17 (ribosomal protein L17)
- RPL18 (ribosomal protein L18)
- RPL22 (ribosomal protein L22)
- RPL23 (ribosomal protein L23)
- RPL31 (ribosomal protein L31)
- RPL7 (ribosomal protein L7)
- RPL7A (ribosomal protein L7a)
- RPL8 (ribosomal protein L8)
- RPL9 (ribosomal protein L9)
- RPS13 (ribosomal protein S13)
- RPS16 (ribosomal protein S16)
- RPS17 (ribosomal protein S17)
- RPS18 (ribosomal protein S18)
- RPS2 (ribosomal protein S2)
- RPS23 (ribosomal protein S23)
- RPS27A (ribosomal protein S27a)
- RPS3A (ribosomal protein S3A)
- RPS6 (ribosomal protein S6)
- RPS8 (ribosomal protein S8)
- RPS9 (ribosomal protein S9)
- RSL1D1 (ribosomal L1 domain containing 1)
- RUVBL1 (RuvB like AAA ATPase 1)
- RUVBL2 (RuvB like AAA ATPase 2)
- SEC13 (SEC13 homolog, nuclear pore and COPII component)
- SEC16A (SEC16 homolog A, endoplasmic reticulum export factor)
- SERBP1 (SERPINE1 mRNA binding protein 1)
- SET (SET nuclear proto-oncogene)
- SF3B1 (splicing factor 3b subunit 1)
- SF3B2 (splicing factor 3b subunit 2)
- SFPQ (splicing factor proline and glutamine rich)
- SLC25A6 (solute carrier family 25 member 6)
- SNRNP200 (small nuclear ribonucleoprotein U5 subunit 200)
- SNRPA (small nuclear ribonucleoprotein polypeptide A)
- SNRPB2 (small nuclear ribonucleoprotein polypeptide B2)
- SNRPD2 (small nuclear ribonucleoprotein D2 polypeptide)
- SRSF1 (serine and arginine rich splicing factor 1)
- SSBP1 (single stranded DNA binding protein 1)
- SYNCRIP (synaptotagmin binding cytoplasmic RNA interacting protein)
- TIMM50 (translocase of inner mitochondrial membrane 50)
- TMEM135 (transmembrane protein 135)
- TNNT3 (troponin T3, fast skeletal type)
- TUBA1B (tubulin alpha 1b)
- TUBB (tubulin beta class I)
- UBA52 (ubiquitin A-52 residue ribosomal protein fusion product 1)
- UBB (ubiquitin B)
- UBC (ubiquitin C)
- UBR5 (ubiquitin protein ligase E3 component n-recognin 5)
- WDR77 (WD repeat domain 77)
- XPOT (exportin for tRNA)
- XRCC5 (X-ray repair cross complementing 5)
